# facial nerve morphogenesis (GO:0021610)

Organism: Danio rerio
Source: FishEnrichr library GO Biological Process GeneRIF Predicted zscore
Set type: genes predicted for the term from their co-expression with genes already linked to it

Genes (83):
- adar (adenosine deaminase RNA specific)
- ajuba (ajuba LIM protein)
- akap12b (A-kinase anchoring protein 12b)
- akt2 (AKT serine/threonine kinase 2)
- alcamb (activated leukocyte cell adhesion molecule b)
- amotl2a (angiomotin like 2a)
- anln (anillin, actin binding protein)
- arf1 (ARF GTPase 1)
- aspm (assembly factor for spindle microtubules)
- cad (carbamoyl-phosphate synthetase 2, aspartate transcarbamylase, and dihydroorotase)
- cdh1 (cadherin 1, type 1, E-cadherin (epithelial))
- cdt1 (chromatin licensing and DNA replication factor 1)
- cemip2 (cell migration inducing hyaluronidase 2)
- cers2b (ceramide synthase 2b)
- chd7 (chromodomain helicase DNA binding protein 7)
- chd8 (chromodomain helicase DNA binding protein 8)
- csad (cysteine sulfinic acid decarboxylase)
- ctcf (CCCTC-binding factor (zinc finger protein))
- ctnna1 (catenin alpha 1)
- ctnnb2 (catenin, beta 2)
- cxadr (CXADR cell adhesion molecule)
- dlc (deltaC)
- dld (deltaD)
- dvl2 (dishevelled segment polarity protein 2)
- elavl1a (ELAV like RNA binding protein 1a)
- ephb4b (eph receptor B4b)
- esco2 (establishment of sister chromatid cohesion N-acetyltransferase 2)
- fbl (fibrillarin rRNA 2'-O-methyltransferase)
- fgf3 (fibroblast growth factor 3)
- fgfr1a (fibroblast growth factor receptor 1a)
- foxa3 (forkhead box A3)
- frem1b (Fras1 related extracellular matrix 1b)
- fzd7a (frizzled class receptor 7a)
- gata6 (GATA binding protein 6)
- gli2b (GLI family zinc finger 2b)
- gpc4 (glypican 4)
- gspt1l (G1 to S phase transition 1, like)
- hcfc1a (host cell factor C1a)
- heatr1 (HEAT repeat containing 1)
- igf2bp1 (insulin like growth factor 2 mRNA binding protein 1)
- inppl1a (inositol polyphosphate phosphatase like 1a)
- ippk (inositol-pentakisphosphate 2-kinase)
- ism1 (isthmin 1)
- krt8 (keratin 8)
- lama1 (laminin subunit alpha 1)
- lamb1a (laminin subunit beta 1a)
- lft1 (lefty1)
- met (MET proto-oncogene, receptor tyrosine kinase)
- metap2b (methionyl aminopeptidase 2b)
- mthfd1b (methylenetetrahydrofolate dehydrogenase (NADP+ dependent) 1b)
- mttp (microsomal triglyceride transfer protein)
- myh9a (myosin, heavy chain 9a, non-muscle)
- ncaph (non-SMC condensin I complex, subunit H)
- nolc1 (nucleolar and coiled-body phosphoprotein 1)
- nucleolin (nucleolin multifunctional protein)
- pak4 (p21 protein (Cdc42/Rac)-activated kinase 4)
- panx1a (pannexin 1a)
- pard6gb (par-6 family cell polarity regulator gamma b)
- prpf8 (pre-mRNA processing factor 8)
- racgap1 (Rac GTPase activating protein 1)
- rad21a (RAD21 cohesin complex component a)
- rarab (retinoic acid receptor, alpha b)
- rock2a (rho-associated, coiled-coil containing protein kinase 2a)
- ror2 (receptor tyrosine kinase-like orphan receptor 2)
- sae1 (SUMO1 activating enzyme subunit 1)
- sall4 (spalt-like transcription factor 4)
- scrib (scribble planar cell polarity protein)
- sec31a (SEC31 homolog A, COPII coat complex component)
- slc16a1b (solute carrier family 16 member 1b)
- smarca4a (SWI/SNF related BAF chromatin remodeling complex subunit ATPase 4a)
- smarcc1a (SWI/SNF related BAF chromatin remodeling complex subunit C1a)
- smo (smoothened, frizzled class receptor)
- snai1a (snail family zinc finger 1a)
- ssrp1a (structure specific recognition protein 1a)
- tjp3 (tight junction protein 3)
- tnpo2a (transportin 2a)
- tp53bp2a (tumor protein p53 binding protein, 2a)
- uhrf1 (ubiquitin-like with PHD and ring finger domains 1)
- utp25 (UTP25 small subunit processor component)
- wee1 (WEE1 G2 checkpoint kinase)
- wnt5b (wingless-type MMTV integration site family, member 5b)
- yap1 (Yes1 associated transcriptional regulator)
- ybx1 (Y box binding protein 1)
